# collagen type II trimer

Organism: Mus musculus
Source: Gene Ontology annotations
Aspect: cellular component
Evidence codes: IBA biological aspect of ancestor; IDA direct assay; IEA electronic annotation; IMP mutant phenotype; IPI physical interaction; ISO sequence orthology

A collagen homotrimer of alpha1(II) chains; type II collagen triple helices associate to form fibrils.

Genes annotated directly (1):
- Col2a1 (collagen, type II, alpha 1): part of, IPI PMID:22248926; IMP (part of long bone epiphysis) PMID:7276808; IDA PMID:9880238; IBA; 2 more

Identifier: GO:0005585
Parent terms: is a fibrillar collagen trimer
